Organism: Homo sapiens
Source: Enrichr library PhenGenI Association 2021
Set type: genes mapped to variants associated with a trait
Resource: https://www.ncbi.nlm.nih.gov/gap/phegeni

Genes (49):
MRPS31P1, PTMAP8, AJAP1, KCNJ2, TPMTP3, VENTXP7, IMP3P1, SAP130, FOXK1, SLC17A4, C1orf87, ERBB4, LMX1A, PTPRD-DT, RNA5SP272, MIR5683, IPO7P1, ADGRA3, COPS8P1, ACBD6, PGBD4P4, F7, LINC01134, MUC19, GRM7,
RPS19P6, CYP2J2, GPX1P1, GPR158-AS1, IGSF11, LRRC7, SHISA2, H2AC2P, KLHL4, RPS20P25, ETS2, PROCR, RPL21P72, EGFL6, CALM2P1, CYCSP14, KCNIP4-IT1, LMCD1-AS1, AMMECR1L, RPS27P4, LY86-AS1, RNY4P22, RIPK2, LINC00114

Gene set: Factor VII
